Organism: Homo sapiens
Source: miEAA, NPInter precursor

microRNAs (1):
hsa-mir-26a-1

microRNA set: TXLNG
